Organism: Homo sapiens
Source: Harmonizome
Gene-disease associations sourced from curated repositories, GWAS catalogues, animal models and the scientific literature

## Necrotising Vasculopathy
Genes: ADA2

## Hemoglobin H Hydrops Fetalis Syndrome
Genes: HBA1, HBA2, HBZ

## Solvent Sensitivity
Genes: P4HB, PADI1, PDIA2

## Pachymeningitis
Genes: C8A, C8B, CRP, MPO

## Eyelid Myoclonias
Genes: SIK1, SLC25A22, TMEM231

## Syringocystadenoma
Genes: BRAF, HRAS

## Central Hypogonadism
Genes: PROKR2

## Ascites
Accumulation of serous fluid in the spaces between tissues and organs in the cavity of the abdomen. (BRENDA Tissue and Enzyme Source Ontology, BTO_0000091)
Genes: CRP, MTUS1, MTUS2

## Rectosigmoid Adenocarcinoma
Genes: MLH1, PPP1R2C

## Homocysteine, Total Plasma, Elevated
Genes: CTH

## Cardiac Rhabdomyoma
A benign tumor of cardiac striated muscle. (Human Phenotype Ontology, HP_0009729)
Genes: IFNG, PTCH1, PTCH2, SUFU, TSC1, TSC2

## Dysgenesis Of The Hippocampus
Genes: DCC, DNAL4, NTN1, RAD51, TUBB3

## Keratosis Of Greither
Genes: KRT1, KRT9

## Cryptophthalmos, Unilateral Or Bilateral, Isolated
Genes: FREM2

## Soft Tissue Chondroma
Genes: FGFR1, FGFR2, FN1, HMGA2, LPP, SOX5

## Gingivostomatitis
Genes: MMP9

## Vertebral Osteoporosis
Genes: CD6, FUS

## Bone Surface (Peripheral) Osteosarcoma
Genes: NANS, TSPAN31

## Small Airways Disease
Genes: ADAM9, PTAFR

## Retinal Thickening
Genes: PLXNA2, VEGFA

## Interstitial Lung And Liver Disease
Genes: FARSB, MARS1, SLA2

## Nodular Lymphoid Hyperplasia
Genes: IGH, IL17A, IL23A, TNFRSF1A

## Keratosis Palmoplantaris Papulosa
Genes: AAGAB, COL14A1, DSG1, KRT1

## Short 2Nd Toe
Underdevelopment (hypoplasia) of the second toe. (Human Phenotype Ontology, HP_0001885)
Genes: C12orf57, HOXA13

## Bullet-Shaped Distal Phalanx Of The Hallux
Genes: TBR1

## Arachnoid Web
Genes: CSF2, LAMC2

## Meningeal Melanomatosis
Genes: SMUG1

## Liver Epithelioid Hemangioendothelioma
Genes: CAMTA1, PECAM1, TFE3

## Sickle Cell Hepatopathy
Genes: HMOX1

## Coup De Sabre Scleroderma
Genes: IL6


Collection: DisGeNET Gene-Disease Associations
